microRNA set: Tgs1
Species: Mus musculus
Database: miEAA, miRTarBase mature

microRNAs (3):
mmu-miR-362-5p, mmu-miR-297a-5p, mmu-let-7b-5p
